Transcription factor: DRAP1 (DR1 associated protein 1)
Species: Homo sapiens
Database: ChEA3 tissue library, ovary
Content: genes co-expressed with the factor in samples of this tissue

Co-expressed genes (300):
UBE2S, COTL1, CCDC85B, MAP2K3, C11orf68, SFN, POLR2E, BCL2L12, YKT6, TNFRSF12A, EMD, ADORA2B, FOSL1, NICOL1, CISD3, SAC3D1, PGP, PHLDA2, RP11-573D15.1, ARHGDIA, TK1, CDC42EP2, PDF, PAXX, EMC6,
GPS2, HMGA1, SNAPC2, JPT1, NT5C, AP2S1, CDC37, NDUFS6, PPP1R14B, OVCA2, STRA13, MED19, SLX9, TUBG1, MRPS24, FDX2, MZT2B, GLRX2, WDR5, UPP1, TSR3, DOHH, CLTB, ATAD3A, FEN1,
C1orf122, CLMB, CHLSN, RNASEH2C, RRS1, GRWD1, PROSER2, EMC8, PKMYT1, DAZAP1, POLR2L, ZMYND19, SNRPA, HPCAL1, SLC2A4RG, PERM1, TUBB4B, RPS15, PXN, NOC4L, MRPL4, SF3A2, ANTKMT, MYEOV, POLD2,
IER5, DNLZ, ALYREF, ENTR1, BORCS6, CFL1, NUDC, SF3B5, RECQL4, RRP7A, KRT10, IMP3, PITX1, TIMM13, SIRT6, PEX39, MT2A, SIRT7, BAX, WRAP53, CTU1, CCDC86, RPS19BP1, MYDGF, IMPDH2,
AURKAIP1, SRM, FARSA, H2AX, CTDNEP1, PINX1, CLPP, CDCA5, ATP6V0C, CCDC137, C19orf73, DYNC2I2, MRPL12, SSNA1, DTYMK, REEP4, TUSC2, LSM7, CNFN, SNU13, PFDN2, KPTN, TSPO, MTFP1, MRPS2,
HAUS7, RNF126, POC1A, PSMD3, ARL2, GADD45GIP1, CATSPER1, POLR3H, PPP1R35, TWIST2, OXCT2, HES4, TUFM, STUB1, GAL, CDC34, TOMM40, EBNA1BP2, AC007325.4, ATP5MC1, TMEM256, ZNF787, PRMT1, ASF1B, ATP5F1D,
BRMS1, TIMM10, FADD, MRPS25, CDC20, SNRNP25, POLE4, GPX4, SLC25A39, ADAM15, MRPL16, PDAP1, POP7, CTD-2021A8.2, NME1, THOP1, IMP4, PRDM12, NPDC1, YDJC, CHTF8, G6PC3, MCAT, FAM50A, DCUN1D5,
RUVBL2, RAB1B, RPUSD3, RPLP1, PUSL1, MMP17, WDR18, FHOD1, DDX56, MACROD1, NRGN, MAPKAPK3, NME2, B4GALT2, METTL1, MRPL27, NLE1, ADM5, C11orf98, TRIR, CAVIN1, NCLN, NSUN5, EXOSC4, MAD2L2,
MRTO4, CCT7, FXN, ASPHD1, RP11-104G3.2, TMEM89, CTC-398G3.1, IFRD2, CDT1, STIP1, RHEBL1, RALY, TAX1BP3, HCFC1R1, COPS9, MPG, TCOF1, HDAC3, UFSP1, CDCA4, EIF4A1P2, PRR7, HOMER3, HNRNPAB, SCAND1,
TBCA, SNF8, EIF5A, TMEM109, AC007969.5, EHD1, TACC3, RAC3, CHCHD2, ELOVL1, ATOX1, SNRPF, NAA80, EIF3B, SNRPB, PSMC3, MRPL11, PPAN, SHB, PRPF19, DESI1, LAGE3, INAFM1, PTPN1, SGTA,
RPL24P2, DKC1, FARSB, RRP1, ADAT3, UBE2C, SLC7A5, MRPL37, RP11-266L9.4, MAP2K2, GFER, TRAPPC1, HIRIP3, SPATA24, TATDN2, PHB1, PPIF, NPM3, TAF9, PNP, CENPM, YIF1A, ADRB2, ADISSP, NUDT1,
ABHD17A, LLNLF-173C4.2, TGFBR3L, TUBA1C, PIN1, R3HDM4, B3GAT3, PAQR4, KHSRP, CHAC2, CIB1, TEAD4, ITPA, HSPBP1, EIF3G, ZNHIT2, RPL27, PSMD2, PYY2, ZNF408, METRN, TRAIP, COX8A, LAMTOR1, SLC52A2
